Organism: Aspergillus nidulans FGSC A4
Source: Gene Ontology annotations
Aspect: biological process
Evidence codes: IGI genetic interaction

Genes annotated directly (2):
- chsA (chitin synthase class I): involved in, IGI with UniProtKB:P30583 PMID:15947204
- chsC: involved in, IGI with UniProtKB:P30584 PMID:15947204

GO term: division septum site selection
The process of marking the site where a division septum will form.
Identifier: GO:0000918
Synonyms: selection of site for barrier cell septum biosynthesis; selection of site for barrier cell septum formation; selection of site for division septum formation; septum positioning
Parent terms: is a cytokinetic process; part of division septum assembly
